# chorion

Organism: Drosophila melanogaster
Source: FlyBase phenotype annotations (phenotypic class, or the anatomical structure affected)

A hard shell external to the vitelline membrane of the egg.

Genes whose perturbation gives this phenotype (1):
- CG33223 (uncharacterized protein): dec2<1> PMID:39684212

Further genes annotated to more specific terms (238):
fs(1)C3 fs(1)ne3 Upf1 fs(1)de5 Hel25E csw Shark CycE Snoo crc brn E(To)9 gl(3R)66-35 3R-69-15 bip mxc Ets97D l(1)14P11 Khc Egfr bwk SRPK lov spn-A fs(1)242
spn-E orb pnt Femcoat slpr asun 3L-215-13 tefu Fs(2)Ugr chal ovo 3R-259-18 dpp sax fs(1)de15 lola Med bcd juv Catsup mor Fs(2)Bil cic bun lncRNA:flam
fs(1)ne10 baz 18w kay loco Ppcs chic kek1 cnc qkr58E-3 capu l(1)12P3 slmb l(1)PB7 Fs(2)Bar rhi l(1)19Fb lqfR okr Ykt6 Fs(2)Etr fs(1)ne12 Fs(3)Ven toc fs(1)ne13
fcl CycG Brca2 Smr Sec61beta gl(2L)179-26 Atg13 spn-B sqz fs(1)K10 fng DCTN2-p50 Jra spoon grk Bx X-158-33 tral Pi4KIIIalpha Orc1 fbl Trl ens sve vret
Klc hep kug RasGAP1 cact fs(1)de1 brk emc glob1 fs(1)de14 tsu cup ttk Pen Myb CSN5 Mef2 Sec5 br spin l(2)gd1 fs(1)ne1 gus BicD armi
Rok Fas3 Raf ado Ge-1 glo rho mir-184 noi bop fs(1)de8 sqh cni prg pnut IKKepsilon mus301 vas Nup154 mirr zuc puc Sumo Cbl l(1)5P4
sog Hmr sty Eip78C palla sktl spn-D fs(1)A273 mid Fs(3)Apc N fs(1)de6 mgg tld fs(1)de13 Atg1 l(1)6PP7 dnc Mcm6 fs(1)de2 Lam Cul3 fs(1)de17 Cf2 Upf2
Shc lic fs(1)de3 Ddx1 Gprk2 Ubqn hup mago spn-F fs(1)de10 sn daed stil fs(1)ne4 S Vm26Ab dec fs(1)de16 Hrb27C Dad ed BicC tondo fs(1)ne8 fs(2)mel3
l(1)10P4 Fs(2)1 fs(1)56 fs(1)ne9 aos spir egh otu Cad74A fs(1)de4 Fs(2)Dor vnc Dsor1 sqd Msp300 qin fs(1)Yb Syp l(1)10Bc qua usp Dp fs(1)ne2 enc Ras85D
mask Orc4 psq fs(1)de9 pds5 Hcf Pcyt1 D hfp mael rasp fs(1)ne7 fs(3)83Ba

Identifier: FBbt:00000038
Parent terms: is a acellular anatomical structure; part of egg
Child terms with annotated genes: chorionic layer (28); chorionic specialization (230)
